Relations of Homo sapiens C4orf19 in MSigDB transcription factor motif sets, through Pathway Commons

C4orf19 has its expression controlled by FOXA1; FOXF2.